AGL15 binding targets
Arabidopsis thaliana, Plant Cistrome DAP-seq (O'Malley et al. 2016)

Family: MADS
Product: AGAMOUS-like 15
GEO sample: GSM1925394
Assay: DAP-seq on PCR-amplified, unmethylated leaf genomic DNA
Peaks: 1233
Target rule: peak summit from 1,000 bp upstream to 200 bp downstream of the gene start

Genes with a peak near their start (400):
AT1G79020, AT3G02300, AT4G05370, AT4G11810, AT5G04250, AT3G46680, AT2G39640, SVR7, MYB14, AT5G54585, CBSX3, AT5G13340, AT2G24513, CNGC3, AT5G05750, AT1G14020, AT3G09990, AT5G26050, AT3G45673, AT3G14475, AT2G17540, AT4G17713, TAP38, AT3G56520, AT5G08770,
AT5G51250, AT1G16430, AT5G65910, EMB93, AT5G20160, AT1G32600, YUC2, AT5G64030, TCP4, AT2G22760, AT3G43120, AT5G07330, EDA31, ARF3, AT2G14860, AT2G42730, AT3G10780, NF-YC6, AT5G03700, AT3G26800, ADK1, AT1G13380, AT3G45810, MEE3, ECT6,
AT1G09600, AT3G58950, MTM2, AT1G18460, ABCB15, BSK1, AT5G38565, PER4, SHP2, AT4G08263, AT5G39970, NCS1, AT1G74140, AT5G15050, AT3G49420, AT1G53100, AT1G68570, AGL99, CWLP, AT3G14480, AT1G47330, AGL97, RAD54, TBL5, AT5G57570,
BRM, TGG1, PFD5, OST1, AT4G05340, NRPB6B, NRAMP5, MKS1, AT2G15590, AT3G15604, AT2G01010, AT3G60150, AT5G35580, AT2G19460, SNRK2.3, AT3G58380, JAL31, AT1G68600, AT2G07687, AT3G57680, AT3G24020, AT1G22065, CYP71A15, RTFL7, AT3G22540,
AT1G11070, PP2-B2, NF-YA4, HWS, AT3G44810, WAK5, DEG3, AT5G28052, AT1G45688, TRFL8, AT2G33520, MYB110, PAP5, PSAT1, VDD, AT2G37070, AT1G58420, AT1G43690, SUP, AT4G09950, AT1G22180, CRK10, CYP81D5, AT5G41320, AT1G78995,
AT5G10340, AT4G30830, IBR3, AT1G27300, AT5G22660, CARB, CIP8, DAR3, MC8, SHA1, MORF3, AT3G50320, AT2G30960, AT3G06470, PUM4, AT3G49100, AT4G16451, emb2394, AT1G53935, AT3G49790, AT3G15610, AGL94, AT1G71910, AT3G06019, AT1G14010,
AT2G22960, AT2G33051, AT4G35837, CYP86A2, WRKY29, GL3, AT5G17980, SAP10, MYR1, AIL7, ATCHX1, CAM3, AT5G08780, AT3G51090, AT5G06060, AT3G10770, AGL30, MYB121, BBX13, AT5G03285, AT4G17616, AT3G45955, AT3G50337, SRO4, AT3G01810,
CCR1, AT4G00840, AT5G37250, RPL16A, ALDH10A8, AT5G13350, AT4G03630, ST4C, CSLD6, ING1, ATAF2, AGL18, IPT2, AT5G57567, HR1, AT5G03995, SK42, AP1, LCR37, HOL2, CLS, ATE1, ASB1, AT2G44130, AT1G56555,
CYP703A2, RS40, AT2G01090, AT3G24200, SRG3, AT1G54890, AT1G01540, AT1G23130, LEJ2, AT5G51110, AT3G06440, AT3G45950, ESP3, BOB1, AT5G05720, AT3G45990, CYP72A9, AT2G23680, AT3G04820, ZFP3, AT3G59250, AT4G35840, AT2G43930, SVB, AT1G01270,
AT1G53030, AT5G47430, AT5G23460, HAC5, AT1G51290, KUP3, AT1G07170, AT5G25580, AT4G39040, AT1G68440, AGL19, AT4G17840, AT4G02480, ADR1-L1, ATG18C, AT5G44910, KUP10, AT1G22460, ABCG1, AT1G44010, AT3G10040, HSP18.2, AT1G66360, IRX14, CYP94B1,
AT1G26200, AT3G43660, AT2G04039, AT5G56100, A/N-InvA, AAE7, RD26, AT1G09026, AT4G09100, GSK1, AT4G08570, AT4G19740, AGO3, AGL38, WOX13, AT4G29930, AGL86, AT4G02180, SNZ, HEC1, AT3G55840, AT3G20620, AT1G10745, AT2G25565, AT1G05030,
AT5G46295, AT5G53930, AT2G35730, AT1G69252, AT5G05900, RECA2, EDA2, AT1G56140, AT5G58900, AT1G55152, AT5G53220, UMAMIT6, FAAH, AT3G20015, RHD4, MIR169j, AO4, AT3G47800, AT2G28200, TOC132, AT5G11140, AT5G15022, AT2G46000, AT1G27040, AT1G28180,
AT4G25390, HDA08, GRP2B, AT4G19950, AT2G29970, TT16, AT2G01023, AT3G13180, CAT3, AT2G32295, VTE5, AT2G21260, AT4G36195, AT2G46995, SDP6, AT3G14220, DTX35, AT3G54880, HB22, AT5G01860, AT5G24710, AT3G62920, CYP706A5, AP3, AT1G34200,
AT1G31670, AT1G07160, AT5G55100, AT5G06730, AT2G28085, AT1G73390, SAT32, AT3G23650, AT3G59260, AT2G01160, AT3G21330, NRAMP6, RBP47A, RR20, AT1G53110, ASP1, PERK14, SNRK2.10, UBQ9, DET2, NHX6, AT5G17160, JAZ4, AT1G11700, AT4G13620,
AT1G07702, EMS1, AT1G53035, AT4G10430, UMAMIT31, CESA4, LACS6, AT1G67855, RLP55, AT2G47485, AT5G12060, PUP2, PP2-A7, AT3G01350, PAM68, AT5G10020, AT4G14720, AT5G55670, CIL, AT2G31725, CYP705A18, KCR1, AT1G14600, UFD1, AT3G22275,
AT5G20580, LCR41, AT3G49796, NRT1:2, AT2G28060, MIR390a, AT2G45500, ORA47, AT4G10530, FAR1, AT1G70400, EIN4, AT3G13190, AT2G08986, TBL14, AT1G31760, CYSD1, PDK, AT3G53235, GLR3.4, AT1G56660, XYL4, AT5G53020, RBCS1A, AT3G06000
